Set: PMC6207925-CDEV-89-1839-s001.xlsx-Table 4 FDR Hits ODD H ADHD-Unnamed 2 OSR1
Species: Homo sapiens
Database: Enrichr library Rummagene transcription factors
Study: PMC6207925
Set type: gene sets mined from supplementary tables of open-access papers
Resource: https://rummagene.com/

Genes (19):
AMACR, DTYMK, FAM124A, FGF5, GABRA5, GPR12, HAPLN4, HECW1, IVNS1ABP, KCNG1, MACROD1, NKX2-1, PLA2G4C, PRKAB1, SACK1H, TCOF1, TMEM170A, USP31, ZMYND10
